# LINC02568

Organism: Homo sapiens
Source: Enrichr library lncHUB lncRNA Co-Expression
Set type: genes whose expression correlates most with the named gene across public RNA-seq samples
Resource: https://amp.pharm.mssm.edu/lnchub/

Genes (100):
- AGR3 (anterior gradient 3, protein disulphide isomerase family member)
- APBB2 (amyloid beta precursor protein binding family B member 2)
- AR (androgen receptor)
- ASAH1 (N-acylsphingosine amidohydrolase 1)
- ATOSA (atos homolog A)
- BBIP1 (BBSome interacting protein 1)
- BSPRY (B-box and SPRY domain containing)
- C12orf60 (chromosome 12 open reading frame 60)
- C5AR2 (complement C5a receptor 2)
- CA12 (carbonic anhydrase 12)
- CELSR1 (cadherin EGF LAG seven-pass G-type receptor 1)
- CERS6 (ceramide synthase 6)
- CIB3 (calcium and integrin binding family member 3)
- CISH (cytokine inducible SH2 containing protein)
- CLDN25 (claudin 25)
- COG7 (component of oligomeric golgi complex 7)
- CT62 (cancer/testis associated 62)
- CYB5D1 (cytochrome b5 domain containing 1)
- CYBRD1 (cytochrome b reductase 1)
- DCAF10 (DDB1 and CUL4 associated factor 10)
- DEGS2 (delta 4-desaturase, sphingolipid 2)
- ENPP1 (ectonucleotide pyrophosphatase/phosphodiesterase 1)
- ENPP5 (ectonucleotide pyrophosphatase/phosphodiesterase family member 5)
- ESR1 (estrogen receptor 1)
- EVL (Enah/Vasp-like)
- EXOC6 (exocyst complex component 6)
- FAM120AOS (family with sequence similarity 120 member A opposite strand)
- FAM241A (family with sequence similarity 241 member A)
- FGD3 (FYVE, RhoGEF and PH domain containing 3)
- FOXA1 (forkhead box A1)
- FSIP1 (fibrous sheath interacting protein 1)
- GALNT6 (polypeptide N-acetylgalactosaminyltransferase 6)
- GATA3 (GATA binding protein 3)
- GFRA1 (GDNF family receptor alpha 1)
- GGPS1 (geranylgeranyl diphosphate synthase 1)
- GREB1L (GREB1 like retinoic acid receptor coactivator)
- HHAT (hedgehog acyltransferase)
- IFT140 (intraflagellar transport 140)
- IL6ST (interleukin 6 cytokine family signal transducer)
- INPP5J (inositol polyphosphate-5-phosphatase J)
- IRX5 (iroquois homeobox 5)
- KCNAB1 (potassium voltage-gated channel subfamily A regulatory beta subunit 1)
- KCTD3 (potassium channel tetramerization domain containing 3)
- KDM4B (lysine demethylase 4B)
- KIAA0040 (KIAA0040)
- LCA5L (lebercilin LCA5 like)
- LMX1B (LIM homeobox transcription factor 1 beta)
- MAGED2 (MAGE family member D2)
- MAGI3 (membrane associated guanylate kinase, WW and PDZ domain containing 3)
- MAP3K1 (mitogen-activated protein kinase kinase kinase 1)
- MAPKAPK2 (MAPK activated protein kinase 2)
- MINDY1 (MINDY lysine 48 deubiquitinase 1)
- MLPH (melanophilin)
- MRTFB (myocardin related transcription factor B)
- NAT1 (N-acetyltransferase 1)
- NBPF4 (NBPF member 4)
- NBPF6 (NBPF member 6)
- NEK10 (NIMA related kinase 10)
- NINJ1 (ninjurin 1)
- NOSTRIN (nitric oxide synthase trafficking)
- NPNT (nephronectin)
- NVL (nuclear VCP like)
- PBX3 (PBX homeobox 3)
- PDCD4 (programmed cell death 4)
- PDE8B (phosphodiesterase 8B)
- PDIK1L (PDLIM1 interacting kinase 1 like)
- PEX11A (peroxisomal biogenesis factor 11 alpha)
- PIK3R3 (phosphoinositide-3-kinase regulatory subunit 3)
- PKIB (cAMP-dependent protein kinase inhibitor beta)
- PPM1J (protein phosphatase, Mg2+/Mn2+ dependent 1J)
- PRLR (prolactin receptor)
- PTP4A2 (protein tyrosine phosphatase 4A2)
- RAB30 (RAB30, member RAS oncogene family)
- RABEP1 (rabaptin, RAB GTPase binding effector protein 1)
- RALGPS2 (Ral GEF with PH domain and SH3 binding motif 2)
- RASEF (RAS and EF-hand domain containing)
- RCOR3 (REST corepressor 3)
- REEP5 (receptor accessory protein 5)
- RUNDC1 (RUN domain containing 1)
- SCUBE2 (signal peptide, CUB domain and EGF like domain containing 2)
- SCYL3 (SCY1 like pseudokinase 3)
- SH3BGRL (SH3 domain binding glutamate rich protein like)
- SIDT1 (SID1 transmembrane family member 1)
- SLC25A29 (solute carrier family 25 member 29)
- SMIM14 (small integral membrane protein 14)
- SPOPL (speckle type BTB/POZ protein like)
- ST6GAL2 (ST6 beta-galactoside alpha-2,6-sialyltransferase 2)
- ST8SIA6 (ST8 alpha-N-acetyl-neuraminide alpha-2,8-sialyltransferase 6)
- STMND1 (stathmin domain containing 1)
- SUSD3 (sushi domain containing 3)
- TBC1D9 (TBC1 domain family member 9)
- TLE3 (TLE family member 3, transcriptional corepressor)
- TMEM25 (transmembrane protein 25)
- TRPS1 (transcriptional repressor GATA binding 1)
- TSTD1 (thiosulfate sulfurtransferase like domain containing 1)
- TTC39A (tetratricopeptide repeat domain 39A)
- VAV3 (vav guanine nucleotide exchange factor 3)
- XBP1 (X-box binding protein 1)
- ZNF396 (zinc finger protein 396)
- ZNF552 (zinc finger protein 552)
